Klippel-Feil syndrome
Homo sapiens, DISEASES (Jensen lab), knowledge channel; confidence from 1 to 5

A physical disorder that is characterized by abnormal segmentation of the vertebra during fetal development which results in fusion located in cervical vertebra.

Identifier: DOID:10426
Synonyms: autosomal dominant Klippel-Feil syndrome; autosomal recessive Klippel-Feil syndrome; cervical fusion syndrome; cervical vertebral fusion, autosomal dominant; Cervical vertebral fusion, autosomal recessive; congenital dystrophia brevicollis
Parent terms: is a spinal disease; is a physical disorder; is a dysostosis; is a syndrome; is a Musculoskeletal Abnormalities

Genes annotated directly: confidence 5, MedlinePlus (4):
- GDF3 (growth differentiation factor 3)
- GDF6 (growth differentiation factor 6)
- MEOX1 (mesenchyme homeobox 1)
- MYO18B (myosin XVIIIB)
